GO term: endolysosome membrane
Species: Rattus norvegicus
Database: Gene Ontology annotations
Description: The lipid bilayer surrounding an endolysosome. An endolysosome is a transient hybrid organelle formed by fusion of a late endosome with a lysosome.
Identifier: GO:0036020
Synonyms: endolysosomal membrane
Parent terms: is a lysosomal membrane; is a endosome membrane; part of endolysosome
Aspect: cellular component
Evidence codes: IDA direct assay; IEA electronic annotation; ISO sequence orthology; ISS sequence or structural similarity

Genes annotated directly (8):
- Clec16a (C-type lectin domain containing 16A): located in, ISO
- Atg16l1 (autophagy related 16-like 1): is active in, ISO
- Rnf167 (ring finger protein 167): is active in, ISS; IEA; ISO
- Sting1 (stimulator of interferon response cGAMP interactor 1): is active in, IEA; ISO
- Abcb6 (ATP binding cassette subfamily B member 6): located in, IDA PMID:18160489; ISS; IEA; ISO
- Tpcn2 (two pore segment channel 2): located in, IEA; ISO
- Tasl (TLR adaptor interacting with endolysosomal SLC15A4): located in, IEA; ISO
- Slc15a4 (solute carrier family 15 member 4): located in, ISS; ISO
